# Hmgb2 (high mobility group box 2)

Organism: Rattus norvegicus
Source: TFLink, small- and large-scale evidence

Targets (423):
4930488N24Rikl, Abi1, Acat2, Acbd4, Acsl1, Actb, Adat2, Adipor1, Adnp, Adprs, Ahnak, Akain1, Akr1a1, Alg3, Amdhd2, Amph, Amz2, Ankmy2, Ankra2, Ankrd49, Ap4s1, Apba1, Aqr, Arfip2, Arhgap5,
Arnt, Arpc5l, Art4, Asb13, Atad2, Atad2b, Atg2a, Atm, Atp5f1c, Azi2, B3galt4, B4galt6, Bag4, Bag6, Bbs10, Bbs5, Bcap29, Bckdhb, Bmp2, Bmyc, Bnip1, Bud13, C1qtnf2, C3h9orf78, Cacng2,
Calm1, Calm2, Calm3, Camsap2, Carhsp1, Caskin2, Catsper2, Cblb, Ccdc107, Ccdc157, Ccdc92b, Cd244, Cdc42se2-ps1, Cdt1, Cemip2, Cenpu, Cep120, Cep57, Cep95, Cfap97d1, Cflar, Chct1, Chd2, Chkb, Cilk1,
Cinp, Clasp1, Clk2, Cltc, Coasy, Cog4, Col27a1, Cox15, Cox18, Crebbp, Crot, Csnk1a1, Cycs, Dcaf8, Dcakd, Ddit4, Ddx19a, Ddx19b, Ddx39b, Ddx50, Ddx55, Deaf1, Defb36, Dhx8, Dlg5l15,
Dlg5l4, Dnah11, Dnajb12, Dnajc1, Dnajc15, Dnajc2, Dock5, Drg2, Dtl, Dusp19, Echdc1, Eci1, Ecpas, Ednra, Eef1a1, Eef1akmt3, Eef2, Eef2k, Ehd3, Eloa2l, Emc10, Enc1, Epc1, Epc2, Epm2a,
Eprs1, Erbb2, Errfi1, Esf1, Ewsr1, Fam193b, Fam222a, Fbxo36, Fbxo7, Fhl4, Fis1, Fkbp9, Foxk2, Fpgt, Fuz, Gabarap, Garin5a, Gins4, Glra1, Gorasp2, Gpr22, Gsk3b, Gsta4, Gstt1, Gulp1,
H2ac21, H2bc21, H3c15, H4c2, Hadha, Hcn3, Hes6, Hibch, Hist1h2ac, Hist1h2af, Hist1h2bh, Hist1h2bo, Hsd17b8, Hspa5, Hspa8, Hspb8, Hyi, Ier5, Ier5l, Iffo2, Ift140, Il3ra, Ints6, Ints7, Itga2,
Kansl3, Kat7, Khdc4, Kiaa1191, Kin, Klf6, Klhdc4, Klhl11, Klhl31, Klhl9, Kmt2e, Lamtor2, Ldlr, Ldlrap1, Lmbrd2, Lnx2, LOC291276, Lrp6, Lrrc58, Lrriq3, Lsm11, Maff, Map3k3, Mat2a, Mc5r,
Mdm4, Med12l, Mfsd11, Mfsd14a, Mfsd4b2, Micos10, Micu3, Mknk2, Mlh1, Mre11, Mrpl1, Mrpl16, Mrpl20, Msh4, mt-Atp6, mt-Atp8, Mtco3, Mtf2, Mtfr2, Mtnd1, Mtss2, Mutyh, Myl2, Myo1b, Myo9a,
Myrf, Myzap, Naa12, Naa20, Nat10, Ncor1, Ndufaf4, Ndufaf5, Nelfb, Nhlrc1, Nipsnap2, Nkapd1, Nmd3, Noc2l, Nop2, Nr1d1, Nsfl1c, Nudt12, Nufip2, Nup62, Oaz1, Osbpl8, Oser1, Otud7b, Pafah1b1,
Pafah2, Pan3, Park7, Pars2, Pcyt1a, Pde4dip, Pdgfa, Pdp2, Pex3, Pfkfb2, Pfkfb3, Pgm5, Pigl, Pih1d2, Pim1, Plpp3, Plpp5, Pofut3, Polr2m, Por, Potem, Pou3f3, Ppa2, Ppargc1a, Ppip5k2,
Pradc1, Pramel36, Prepl, Prpf18, Psmd6, Rab21, Rab33b, Rabggta, Rbis, Rbm15, Reep2, Rela, Rev1, Rgs2, Rgs9, Rhbdd3, Rhot1, Rint1, Rnf125, Rnf216, Rock1, Rpl11, Rpl17, Rpl24, Rpl3,
Rpl34, Rpl5, Rpl6, Rplp1, Rpp40, Rps3, Rps7, Rrm1, Rwdd3, S100pbp, Scamp3, Schip1, Scnn1g, Sec13, Sec22b, Senp8, Serinc3, Setd2, Sf3a3, Sf3b3, Sfswap, Sgsm2, Sh3bp5, Sil1, Skp2,
Slbp, Slc9a1, Slc9a2, Slirp, Smagp, Smarcd2, Smim7, Smim8, Smndc1, Snapc5, Snrpb, Snx13, Snx19, Snx33, Sp3, Spats2l, Sphk2, Spop, Spopfm2l2, Spryd7, Sptlc1, Srp19, Srsf6, Stag1, Stard3nl,
Stat1, Stat3, Stat4, Stradb, Syde2, Syt17, Taf3, Tas1r2, Tbc1d17, Tbc1d2, Tbc1d9b, Tfam, Tgds, Thada, Them4, Tigd5, Tm2d3, Tmem147, Tmem14a, Tmem242, Tmem38a, Tob2, Tor1aip1, Traf6, Trim34,
Trip12, Trmt13, Tsen54, Tsr1, Ttc39d, Ttc5, Tuba8, Tubb4b, Txndc9, Txnl4a, Uchl3, Ucp2, Uimc1, Upf1, Usp20, Usp46, Uspl1, Utp15, Vamp1, Vgll3, Vps13d, Vps18, Vps25, Vps9d1, Wars1,
Wdr31, Wdr41, Wsb1, Wtap, Xpr1, Yars1, Yif1a, Yod1, Ywhab, Ywhae, Ywhag, Zbtb17, Zc3h6, Zcchc17, Zdhhc16, Zfand5, Zfp143, Zfp276, Zfp277, Zfp282, Zfp398, Zfp512, Znf846
